# abca7

Organism: Homo sapiens
Source: Harmonizome dataset GeneRIF Biological Term Annotations
Set type: biological term
Association: gene-biological term associations from literature-supported statements describing functions of genes
Measurement: association by literature curation

ATP-binding cassette, sub-family A (ABC1), member 7. The protein encoded by this gene is a member of the superfamily of ATP-binding cassette (ABC) transporters. ABC proteins transport various molecules across extra- and intra-cellular membranes. ABC genes are divided into seven distinct subfamilies (ABC1, MDR/TAP, MRP, ALD, OABP, GCN20, White). This protein is a member of the ABC1 subfamily. Members of the ABC1 subfamily comprise the only major ABC subfamily found exclusively in multicellular eukaryotes. This full transporter has been detected predominantly in myelo-lymphatic tissues with the highest expression in peripheral leukocytes, thymus, spleen, and bone marrow. The function of this protein is not yet known; however, the expression pattern suggests a role in lipid homeostasis in cells of the immune system. [provided by RefSeq, Jul 2008] (NCBI Entrez Gene Database, 10347)

Genes (6):
- ABCA7 (ATP binding cassette subfamily A member 7)
- MS4A6A (membrane spanning 4-domains A6A)
- ABCA1 (ATP binding cassette subfamily A member 1)
- NPC1 (NPC intracellular cholesterol transporter 1)
- MS4A4E (membrane spanning 4-domains A4E)
- APOE (apolipoprotein E)
